# FANCONI ANEMIA, COMPLEMENTATION GROUP F

Organism: Homo sapiens
Source: DisGeNET, all sources
Class: Disease or Syndrome

Score 0.3 or more (1):
- FANCF (FA complementation group F)

Score 0.1 to 0.3 (1):
- GAS2 (growth arrest specific 2)

Score below 0.1, mostly text-mined (11):
- CRK (CRK proto-oncogene, adaptor protein)
- MAPK14 (mitogen-activated protein kinase 14)
- FANCD2 (FA complementation group D2)
- MAPK1 (mitogen-activated protein kinase 1)
- MAPK8 (mitogen-activated protein kinase 8)
- AIMP2 (aminoacyl tRNA synthetase complex interacting multifunctional protein 2)
- GRAP2 (GRB2 related adaptor protein 2)
- ABCG2 (ATP binding cassette subfamily G member 2 (JR blood group))
- AHSA1 (activator of HSP90 ATPase activity 1)
- RNF19A (ring finger protein 19A, RBR E3 ubiquitin protein ligase)
- POLDIP2 (DNA polymerase delta interacting protein 2)

UMLS: C3469526
